Organism: Homo sapiens
Source: Enrichr library Panther 2016
Set type: genes taking part in a curated pathway
Resource: http://www.pantherdb.org/pathway/

Genes (39):
- PLCD1 (phospholipase C delta 1)
- PRKCQ (protein kinase C theta)
- CACNA1S (calcium voltage-gated channel subunit alpha1 S)
- VAMP1 (vesicle associated membrane protein 1)
- PLCE1 (phospholipase C epsilon 1)
- CACNB2 (calcium voltage-gated channel auxiliary subunit beta 2)
- PLCB3 (phospholipase C beta 3)
- PRKCA (protein kinase C alpha)
- PRKCD (protein kinase C delta)
- SNAP29 (synaptosome associated protein 29)
- GNA14 (G protein subunit alpha 14)
- OXTR (oxytocin receptor)
- GNA11 (G protein subunit alpha 11)
- GNAQ (G protein subunit alpha q)
- CACNA1D (calcium voltage-gated channel subunit alpha1 D)
- PLCB2 (phospholipase C beta 2)
- VAMP8 (vesicle associated membrane protein 8)
- SNAP25 (synaptosome associated protein 25)
- VAMP2 (vesicle associated membrane protein 2)
- CACNA1C (calcium voltage-gated channel subunit alpha1 C)
- PLCG1 (phospholipase C gamma 1)
- PRKCI (protein kinase C iota)
- PRKCG (protein kinase C gamma)
- PLCZ1 (phospholipase C zeta 1)
- SNAP23 (synaptosome associated protein 23)
- CACNA1F (calcium voltage-gated channel subunit alpha1 F)
- PRKCB (protein kinase C beta)
- STX3 (syntaxin 3)
- PLCG2 (phospholipase C gamma 2)
- PLCB4 (phospholipase C beta 4)
- PLCD4 (phospholipase C delta 4)
- CACNB4 (calcium voltage-gated channel auxiliary subunit beta 4)
- VAMP3 (vesicle associated membrane protein 3)
- CACNB3 (calcium voltage-gated channel auxiliary subunit beta 3)
- PRKCH (protein kinase C eta)
- PRKCE (protein kinase C epsilon)
- PLCB1 (phospholipase C beta 1)
- PRKCZ (protein kinase C zeta)
- CACNB1 (calcium voltage-gated channel auxiliary subunit beta 1)

Gene set: Oxytocin receptor mediated signaling pathway Homo sapiens P04391
